endoplasmic reticulum calcium ion homeostasis
Homo sapiens, miEAA, miRPathDB GO Biological process mature

microRNAs (5):
hsa-miR-15b-5p, hsa-miR-34a-5p, hsa-miR-365a-3p, hsa-miR-448, hsa-miR-7-5p
